# positive regulation of B cell apoptotic process (GO:0002904)

Organism: Rattus norvegicus
Source: miEAA, GO Annotations indirect mature

microRNAs (2):
rno-let-7a-5p rno-miR-18a-5p
